Pathway: protein C anticoagulant pathway
Species: Homo sapiens
Database: Rat Genome Database Pathway Ontology annotations
Description: Activated protein C, with the aid of protein S, inhibits F8a and F5a - the important cofactors of the intrinsic tenase and thrombinase complexes, respectively, of coagulation cascade.
Identifier: PW:0000480
Parent terms: is a natural anticoagulant pathway
Evidence codes: ISS sequence or structural similarity; TAS traceable author statement

Genes annotated directly (6):
- F5 (coagulation factor V): TAS PMID:15257017
- PROCR (protein C receptor): TAS PMID:12970121; TAS PMID:23809128
- F2 (coagulation factor II, thrombin): TAS PMID:12970121; TAS PMID:23809128
- PROC (protein C, inactivator of coagulation factors Va and VIIIa): TAS PMID:23809128; ISS PMID:14995995
- THBD (thrombomodulin): TAS PMID:23809128
- PROS1 (protein S): TAS PMID:12970121; TAS PMID:23809128
